positive regulation of heterotypic cell-cell adhesion
Danio rerio, Gene Ontology annotations

Any process that activates or increases the frequency, rate, or extent of heterotypic cell-cell adhesion.

Identifier: GO:0034116
Parent terms: is a positive regulation of cell-cell adhesion; is a regulation of heterotypic cell-cell adhesion
Regulates: positively regulates heterotypic cell-cell adhesion
Aspect: biological process
Evidence codes: IBA biological aspect of ancestor

Genes annotated directly (1):
- fga (fibrinogen alpha chain): involved in, IBA
